# ATP hydrolysis activity

Organism: Schizosaccharomyces pombe
Source: Gene Ontology annotations
Aspect: molecular function
Evidence codes: EXP inferred from experiment; IBA biological aspect of ancestor; IC inferred by curator; IDA direct assay; IEA electronic annotation; IMP mutant phenotype; ISM sequence model; ISO sequence orthology; ISS sequence or structural similarity; NAS non-traceable author statement

Catalysis of the reaction: ATP + H2O = ADP + H+ phosphate. ATP hydrolysis is used in some reactions as an energy source, for example to catalyze a reaction or drive transport against a concentration gradient.

Genes annotated directly (41):
- cnd1 (condensin complex non-SMC subunit Cnd1): contributes to, IDA PMID:25520186
- fft3 (protein Fft3): enables, EXP PMID:18422602; IEA
- kti12 (elongator complex-associated protein Kti2): enables, ISM
- ssc1 (chaperone Ssc1): enables, IDA (part of [2Fe-2S] cluster assembly) PMID:26545917; IEA; IBA
- SPOM_SPBC16H5.08C (ATP-binding cassette sub-family F protein): enables, IEA; ISO
- mcm6 (MCM DNA helicase complex subunit Mcm6): contributes to, IDA PMID:10770926 | enables, IEA
- cut3 (condensin complex SMC subunit Smc4): contributes to, IDA PMID:25520186 | enables, IEA
- cut14 (condensin complex SMC subunit Smc2): contributes to, IDA PMID:25520186 | enables, IEA
- orc4 (origin recognition complex subunit Orc4): enables, ISM
- prp16 (ATP-dependent RNA helicase Prp16): enables, IDA PMID:30810475; IEA
- prp11 (ATP-dependent RNA helicase Prp11): enables, IDA PMID:14713954; IEA
- mcm4 (MCM DNA helicase complex subunit Mcm4): contributes to, IDA PMID:10770926 | enables, IEA
- hrp1 (CENP-A chaperone, CHD family Hrp1): enables, EXP PMID:10756203; IBA; IEA
- yta12 (m-AAA protease Yta12): enables, IEA; ISO; ISS
- hrp3 (CHD family chromatin remodeller Hrp3): enables, ISS; IBA; IEA
- ino80 (chromatin-remodeling ATPase Ino80): enables, ISS; IBA; IEA
- klp6 (kinesin-8 family plus-end directed microtubule motor Klp6): enables, IDA PMID:19037096; IBA
- abo1 (ATPase histone chaperone Abo1): enables, IDA (part of nucleosome assembly) PMID:31848341; IEA; IBA
- mcm7 (DNA replication licensing factor Mcm7): contributes to, IDA PMID:10770926 | enables, ISS; IEA
- cnd2 (condensin complex non-SMC subunit Cnd2): contributes to, IDA PMID:25520186
- pkp1: enables, ISS
- mdn1 (midasin): enables, EXP (part of ribosome biogenesis) PMID:27667686; IEA; IBA
- hsp90 (Hsp90 chaperone): enables, IDA PMID:23664927; IEA; IBA
- ynd1 (apyrase): enables, IDA PMID:12686557
- elf1 (AAA family ATPase Elf1): enables, IDA (part of poly(A)+ mRNA export from nucleus) PMID:12110682; IEA
- fml1 (ATP-dependent 3' to 5' DNA helicase): enables, EXP PMID:22844101; IEA
- klp5 (kinesin-8 family plus-end directed microtubule motor Klp5): enables, IDA PMID:19037096; IBA
- swr1 (Swr1 complex histone chaperone module subunit, SNF2 family ATP-dependent chromatin remodeller Swr1): enables, ISS; IBA; IEA
- pma1 (P3-type proton ATPase Pma1): enables, IMP PMID:2832071; IMP PMID:2878925; IMP PMID:2891694; IEA
- hrq1 (RecQ type DNA helicase Hrq1): enables, EXP PMID:22064477; IEA
- caf16 (CCR4-Not complex subunit Caf16): enables, IEA; ISO
- rrp1 (ATP-dependent DNA helicase): enables, IDA PMID:34157114; IEA
- mit1 (SHREC complex ATP-dependent chromatin remodeller Mit1): enables, IDA PMID:17289569; ISS; IBA; IEA
- tea2 (kinesin family plus-end directed microtubule motor Tea2): enables, IDA PMID:15665379
- act1 (actin): enables, ISS
- pfh1 (DNA repair and recombination protein): enables, EXP PMID:12058079; EXP PMID:12409464; IDA PMID:15302919; IEA
- pct1 (RNA 5'-triphosphatase): enables, IDA PMID:11139608; IDA PMID:12788946; IBA
- asp1 (inositol hexakisphosphate kinase/inositol pyrophosphate synthase): enables, IDA PMID:35536002
- mot1 (TATA-binding protein-associated factor Mot1): enables, IEA; ISO
- cnd3 (condensin complex non-SMC subunit Cnd3): contributes to, IDA PMID:25520186
- klp2 (kinesin-14 family minus-end directed microtubule motor Klp2): enables, ISS; IBA

Genes annotated directly: enables, IEA (98):
abc1 abc2 abc3 abc4 atg7 atm1 bfr1 ccc2 cct1 cct2 cct3 cct4 cct5 cct6 cct7 cct8 cdc18 cdc28 cta3 cta4 cta5 dbp10 dbp2 dbp3 dbp5
dbp6 dbp7 dbp8 dbp9 ddx27 dhx37 dnf1 dnf2 elg1 fal1 fap7 fbh1 fft1 fft2 gcn20 gih35 has1 hca4 hmt1 hrr1 lon1 lsh1 mak5 mam1 mcm2
mcm3 mdl1 mlh1 mrh5 mss116 neo1 pku70 pku80 pma2 pmc1 pmd1 pmr1 pms1 prh1 prp22 prp28 prp43 psm1 psm3 ptr8 rad31 rdh54 rfc4 rio1 rli1
rok1 rpm2 rqh1 smc5 SPOM_SPAC323.04 SPOM_SPAC4F10.16C SPOM_SPBC887.12 SPOM_SPCC1672.11C SPOM_SPCC825.01 srs2 ste13 sum3 tcd1 tif1 tlh1 tlh2 uap56 uba1 uba2 uba3 uba42 uba5 ucp12

Genes annotated directly: enables, IC (41):
- atp2 (F1F0 ATP synthase subunit beta)
- ctf8 (DNA replication factor C complex subunit Ctf8)
- cut7 (kinesin-5 family plus-end directed microtubule motor, bimC subfamily Cut7)
- dcc1 (Ctf18 RFC-like complex subunit Dcc1)
- dhc1 (dynein heavy chain, minus-end directed microtubule motor Dhc1)
- dhx29 (ATP-dependent RNA/DNA helicase)
- dlc2 (dynein light chain Dlc2)
- hus5 (small ubiquitin-like modifier-conjugating enzyme Hus5)
- lcf1 (long-chain-fatty-acid-CoA ligase Lcf1)
- lcf2 (long-chain-fatty-acid-CoA ligase)
- mcp60 (protein Mcp60)
- msh1 (mismatch repair ATPase msh1)
- msh3 (DNA mismatch repair protein)
- mug89 (phospholipid-translocating ATPase complex Lem3 family subunit)
- pcs60 (acetyl-CoA ligase)
- rad17 (RFC-like checkpoint protein Rad17)
- rec12 (DNA topoisomerase type II (DSB-forming) Rec12/Spo11)
- rhp16 (ATP-dependent helicase)
- rhp1602 (DNA translocase Rhp16b)
- rhp26 (SNF2 family helicase Rhp26)
- ski2 (Ski complex RNA helicase Ski2)
- smc6 (Smc5-6 complex SMC P-loop ATPase subunit Smc6)
- SPOM_SPAC694.02 (DDL60-like DEAD/DEAH box helicase)
- swc2 (Swr1 complex histone chaperone module subunit Swc2)
- tco1 (RTA1-like protein)
- tim17 (TIM23 translocase complex subunit Tim17)
- top2 (DNA topoisomerase II)
- vma10 (V-type ATPase V1 domain subunit G)
- vma11 (V-type ATPase V0 proteolipid subunit vma11)
- vma13 (V-type ATPase V1 subunit H)
- vma16 (V-type ATPase V0 subunit c'')
- vma2 (H(+)-transporting V1 sector ATPase subunit B)
- vma3 (V-type ATPase V0 subunit c (proteolipid subunit))
- vma4 (V-type ATPase V1 subunit E)
- vma5 (V-type ATPase V1 subunit C)
- vma6 (V-type ATPase V0 subunit d)
- vma7 (V-type ATPase V1 subunit F)
- vma8 (V-type ATPase V1 subunit D)
- vma9 (V-type ATPase V0 subunit e)
- vph1 (V-type ATPase V0 subunit a)
- wpl1 (WAPL family protein)

Genes annotated directly: enables, IC; IEA (13):
dbl8, msh6, mtl1, mtr4, myo1, myo2, myo51, myo52, myp2, pdr1, pss1, rrp2, vma1

Genes annotated directly: enables, IEA; IBA (14):
hsp104 afg1 ssz1 vps4 SPOM_SPACUNK4.13C ssa1 ssa2 SPOM_SPAC27E2.03C hsp78 sec18 spg4 get3 rix7 knk1

Genes annotated directly: enables, IC; ISS; IEA (5):
snf22, snf21, rad8, sen1, irc20

Genes annotated directly: enables, IBA (7):
- irc3 (ATP-dependent DNA helicase Irc3)
- klp3 (kinesin-like protein Klp3)
- klp8 (kinesin-like protein Klp8)
- klp9 (kinesin-6 family microtubule motor protein Klp9)
- pkl1 (kinesin-14 family minus-end directed microtubule motor Pkl1)
- SPOM_SPAC694.03 (nicotinamide-nucleotide adenylyltransferase)
- SPOM_SPBC428.15 (Obg-like ATPase)

Genes annotated directly: enables, IEA; ISS (4):
yta4, rad50, bcs1, orc1

Genes annotated directly: enables, IEA; ISS; IBA (8):
- bip1 (ER heat shock protein BiP)
- pex6 (peroxin-6)
- sks2 (ribosome-associated molecular chaperone Sks2)
- pex1 (AAA family ATPase Pex1)
- abo2 (ATPase histone chaperone)
- cdc48 (AAA family ATPase CDC48)
- SPOM_SPBC56F2.07C (ribosome biogenesis factor recycling AAA family ATPase)
- tef3 (translation elongation factor eEF3)

Genes annotated directly: enables, ISS; IEA (11):
chl1, dna2, fml2, rad15, rad54, rqt2, rrp3, rvb2, spb4, SPOM_SPCC737.07C, upf1

Genes annotated directly: enables, NAS; IEA (15):
brr2 ctf18 mcm5 mgs1 rfc1 rfc2 rfc3 rpt1 rpt2 rpt3 rpt4 rpt5 rpt6 rvb1 yme1

Genes annotated directly: enables, NAS (7):
- dmc1 (RecA family recombinase DMC1)
- orc5 (origin recognition complex subunit Orc5)
- rad51 (RecA family recombinase RAD51)
- rad55 (DNA recombination mediator, RecA family ATPase Rad55/Rhp55)
- rad57 (DNA recombination mediator, RecA family ATPase Rad57/Rhp57)
- rfc5 (DNA replication factor C complex subunit Rfc5)
- rlp1 (RecA family ATPase Rlp1)

Genes annotated directly: enables, ISO (4):
- bud32 (serine/threonine protein kinase)
- msh2 (DNA mismatch repair protein)
- nbp35 (Fe-sulfur cluster assembly ATPase Nbp35)
- npa3 (GTPase npa3)

Shown not to apply (1):
- gda1 (guanosine diphosphatase): enables, IDA PMID:14612233

Complexes and other annotated entities (4):
- DNA replication factor C complex, ctf18 variant: enables, NAS PMID:20505337
- MRN double-strand break repair complex: enables, NAS PMID:22705791
- Nuclear origin recognition complex: enables, NAS PMID:11850415
- SWI/SNF chromatin remodelling complex: enables, NAS PMID:18622392

Identifier: GO:0016887
Synonyms: adenosine 5'-triphosphatase activity; adenosine triphosphatase activity; adenosinetriphosphatase activity; ATP hydrolase activity; ATP phosphohydrolase activity
Parent terms: is a ribonucleoside triphosphate phosphatase activity; part of ATP-dependent activity
